Structure: ABaraaapa
Species: Caenorhabditis elegans
Database: WormBase anatomy annotations
Description: embryonic cell
Identifier: WBbt:0006585
Parent terms: is a embryonic cell

Genes expressed here (7):
- pes-1 (Forkhead box protein pes-1): WBPaper00001926
- hlh-2 (Helix-loop-helix protein hlh-2): WBPaper00002826
- egl-18 (Putative transcription factor egl-18): WBPaper00004833
- hcp-3 (Histone H3-like centromeric protein hcp-3): uncertain, WBPaper00005281
- pha-4 (Defective pharyngeal development protein 4): WBPaper00040986; WBPaper00031983
- ref-1 (Regulator of fusion ref-1): WBPaper00027000
- elt-6 (Transcription factor elt-6): WBPaper00004833

Genes expressed here: WBPaper00040986 (18):
- ceh-21 (Homeobox protein ceh-21)
- lin-26 (Transcription factor lin-26)
- nfyb-1 (Nuclear transcription factor Y subunit nfyb-1)
- fkh-4 (Forkhead box protein fkh-4)
- eef-1A.1 (Elongation factor 1-alpha)
- ref-2 (Zinc finger transcription factor ref-2)
- isw-1 (Chromatin-remodeling complex ATPase chain isw-1)
- sup-37 (C2H2-type domain-containing protein)
- pbrm-1 (Bromo domain-containing protein;HMG box domain-containing protein)
- madf-10 (MADF domain-containing protein)
- C25D7.10 (TPT domain-containing protein)
- B0310.2 (C2H2-type domain-containing protein;Putative zinc finger protein B0310.2)
- sdz-28 (BTB domain-containing protein)
- egl-27 (Egg-laying defective protein 27;GATA-type domain-containing protein)
- ceh-16 (Homeobox protein engrailed-like ceh-16)
- hlh-3 (Helix-loop-helix protein 3)
- lsy-27 (Zinc finger protein lsy-27)
- myrf-2 (Myelin regulatory factor homolog 2, N-terminal)
